Cell type: Neural crest cell, Undefined
Species: Homo sapiens
Database: CellMarker 2.0
Cell Ontology: CL:0011012
Tissue: Undefined
Condition: normal

Marker genes (21):
- ITGA4 (integrin subunit alpha 4): company (PMID )
- NOTCH2 (notch receptor 2): company (PMID )
- SNAI1 (snail family transcriptional repressor 1): company (PMID )
- NGFR (nerve growth factor receptor): reported as TNFRSF16; company (PMID )
- Vimentin: company (PMID )
- BMP7 Heterodimer: company (PMID )
- Integrin alpha4beta1: company (PMID )
- CHD7 (chromodomain helicase DNA binding protein 7): company (PMID )
- Neurogenin-1: company (PMID )
- Neurogenin-2: company (PMID )
- BMP7 (bone morphogenetic protein 7): company (PMID )
- PAX3 (paired box 3): company (PMID )
- NOTCH1 (notch receptor 1): company (PMID )
- Neurogenin-3: company (PMID )
- SOX10 (SRY-box transcription factor 10): company (PMID )
- SNAI2 (snail family transcriptional repressor 2): company (PMID )
- FOXD3 (forkhead box D3): company (PMID )
- ASCL1 (achaete-scute family bHLH transcription factor 1): company (PMID )
- NUMB (NUMB endocytic adaptor protein): company (PMID )
- Integrin alpha4beta7: company (PMID )
- BMP4 (bone morphogenetic protein 4): company (PMID )
